voltage-gated calcium channel complex
Homo sapiens, Harmonizome dataset GO Cellular Component Annotations

A protein complex that forms a transmembrane channel through which calcium ions may pass in response to changes in membrane potential. (Gene Ontology, GO_0005891)

Link: http://amigo.geneontology.org/amigo/term/GO:0005891
Set type: cellular component
Association: gene-cellular component associations from curated gene annotations
Measurement: association by literature curation

Genes (41):
CACNA1A CACNA1B CACNA1C CACNA1D CACNA1E CACNA1F CACNA1G CACNA1H CACNA1I CACNA1S CACNA2D1 CACNA2D2 CACNA2D3 CACNA2D4 CACNB1 CACNB2 CACNB3 CACNB4 CACNG1 CACNG2 CACNG3 CACNG4 CACNG6 CACNG7 CACNG8
CASQ2 CATSPER1 CATSPER2 CATSPER3 CATSPER4 CATSPERB CATSPERD CATSPERE CATSPERG HSPA2 NOS1 NOS1AP PDE4B PDE4D PPM1A TRDN
